TG(18:3(6Z,9Z,12Z)/22:1(13Z)/22:5(7Z,10Z,13Z,16Z,19Z))
Homo sapiens, Harmonizome dataset HMDB Metabolites of Enzymes

Link: http://www.hmdb.ca/metabolites/HMDB53038
Set type: metabolite
Association: protein-metabolite associations by manual literature curation
Measurement: association by literature curation

Genes (34):
DGAT2, APOA4, LPL, LIPC, CPT2, CETP, PNLIP, CPT1B, MOGAT2, LIPF, CD36, LIPA, PNPLA4, PNLIPRP1, APOB, PNLIPRP2, P4HB, CPT1A, CES1, PLB1, LIPE, DGAT1, APOA5, MGLL, MOGAT3,
APOC3, CEL, PNPLA3, MOGAT1, APOA1, APOE, LIPG, SLC27A1, MTTP
